Organism: Mus musculus
Source: Gene Ontology annotations
Aspect: cellular component
Evidence codes: IEA electronic annotation; ISO sequence orthology

Genes annotated directly (2):
- Apoe (apolipoprotein E): part of, IEA; ISO
- App (amyloid beta precursor protein): part of, ISO

Further genes annotated to more specific terms (30):
Apoh Apoc4 Lcat Apob Apoc3 Apol10b Pcyox1 Apol7e Apom Apol10a Apol9b Pla2g7 Hp Selenos Apoa2 Clu Apol7c Pltp Apoa4 Apol11a Apol7a Apol11b Apol9a Apoa1 Apoa5
Pon1 Apoc2 Apol7b Apol8 Apoc1

GO term: lipoprotein particle
A spherical particle containing non-covalently associated proteins and lipids. Examples are plasma lipoprotein particles which transport lipids in the blood or lymph.
Identifier: GO:1990777
Parent terms: is a protein-lipid complex
Child terms with annotated genes: plasma lipoprotein particle (32)
